Organism: Arabidopsis thaliana
Source: Plant Cistrome DAP-seq (O'Malley et al. 2016)
Assay: DAP-seq on native, methylated leaf genomic DNA
Peaks: 116
Target rule: peak summit from 1,000 bp upstream to 200 bp downstream of the gene start

Genes with a peak near their start (30):
AT1G22200, AT2G01023, AT2G07687, AT2G08986, AT2G36130, AT2G39670, AT2G43590, AT3G01170, AT3G17540, AT3G41761, AT3G41979, AT3G46730, AT3G61180, AT4G11550, AT4G16450, AT4G16835, AT4G17930, AT4G31210, AT4G32870, AT5G10340, AT5G11410, DOGT1, DYW1, EDS5, GATA2,
LCR53, LSH5, NIA1, ORP1B, U11/U12-31K

Regulon: bHLH64 binding targets
Family: bHLH
GEO sample: GSM1925762
